# PMC6402576-NIHMS1512664-supplement-Sup Table 8.xlsx-TM1 Control NSCvsD4 UP-upregulated TM1 Genes Control NSCvsD4 FDR Adjusted P 0 05

Organism: Homo sapiens
Source: Enrichr library Rummagene signatures
Set type: gene sets mined from supplementary tables of open-access papers
Resource: https://rummagene.com/

Labelled up (31):
UBE2QL1, SSTR2, P2RX3, CACNA1B, SHD, SLIT3, MYT1, TP53INP2, SMPD3, CHAT, TMEM130, NHLH1, CPLX2, ENTREP1, NEUROG1, CBFA2T2, INSM1, NSG2, LHX5, SECTM1, PODN, SCRT1, FBXO2, CFAP126, KLHL35,
RPH3A, SUSD6, CALB2, OLFM2, FGFR3, EYA2

Study: PMC6402576
